Bipolar Disorder_Lymphocyte_GSE7036
Homo sapiens, Harmonizome dataset GEO Signatures of Differentially Expressed Genes for Diseases

Study: GSE7036
Link: http://www.ncbi.nlm.nih.gov/geo/query/acc.cgi?acc=GSE7036
Set type: disease perturbation
Association: gene-disease associations by differential expression of gene following disease perturbation
Measurement: gene expression by microarray

Increased expression (300):
RSL1D1, EPS15L1, KARS1, DDX47, LOC100506844, CHD9, MRM2, SWT1, FAM171A2, MSC, UBXN10, H2AZ1, DLAT, XPOT, COX7A2L, METTL4, PHYHD1, ORC2, TIMM9, ARIH1, TCF4, HSP90AB1, MCPH1, PSMA4, LOC100287525,
SLC25A6, ZNF430, KIAA1143, TFAP2D, TAF6L, CUL9, OXSM, MCRS1, SLC30A5, PACS2, ACTR3, TOMM70, DDX31, INIP, CEP76, DNAJC10, SFXN4, NDUFB1, MYCBP2, RBL2, UIMC1, PBRM1, KTN1, LMBRD1, PDS5A,
COMMD2, UQCR10, MRPL36, PHF20, TCP1, NUSAP1, RPL22L1, LSM1, NPM1, ZNF45, AP2B1, RAP2C, TNIK, KLHL10, RBM10, ATP5MK, SNX22, FAM13B, NME3, RCHY1, SPP1, GOLGB1, TAX1BP3, DIPK1B, RABL3,
ASPSCR1, RPL37, HMGB1, TOMM7, NDUFAB1, TMBIM4, COG5, NRM, PEX1, RPL7L1, AFG2A, CDK11A, FAM162A, TRIM41, LOC100134937, PPP2CA, NUP107, ANAPC1, CATSPER3, SEMA3F, EXOSC10, ST13, TAF1, COG2, UCHL3,
COX11, ATAD3B, DOCK8, EIF1B, SNAI2, CDC42EP4, EEF1A1, EXT1, PDZD11, CSGALNACT2, CDKN1B, SUB1, PARK7, RTRAF, MPI, SLC25A46, LINC02880, ACRBP, MMAB, RCC1, RPS5, DCTN6, LOC284014, TCEAL1, ACTR10,
B4GALT3, FLT3LG, RPL3, SDCBP, SSR4P1, ZNF165, ZNF20, CPSF6, EPRS1, S100Z, THAP4, FBXO34, NCAPH2, YME1L1, MRPS30, CCDC90B, IMMP1L, MRPS18B, DRG2, ATPAF2, PAPOLG, SNX4, IARS2, UTP14A, SYNCRIP,
PKD1L2, LOC100506107, PRPF40A, SREK1IP1, BORCS7, UQCRC2, H2AZ2, C11ORF48, C20orf141, SNRPA1, TFAM, LCN2, RPS14P3, EI24, RPL9, HACL1, PQBP1, PIP5K1A, BARD1, ATP5F1E, LOC339803, CFAP47, KDSR, EIPR1, SLC25A38,
EIF2B3, FAM24B, DAND5, PDE1A, CNEP1R1, TRIM66, REG1A, COX6B1, ACCS, RARS1, RPSA, CCNH, EIF3E, CHP1, HMGN3, LOC149351, H3-3B, UBA5, RABEPK, CES2, ZNF75D, CHCHD3, ERCC3, ZNF250, IDH1,
SNRPC, PANK4, PHB2, TPH1, BLOC1S6, ELP3, GPN1, OGFR, NUFIP1, TMEM178B, OTUB2, C5orf63, RPE, MRPL1, NAXE, SNX21, SPON2, CETN2, RPL30, TIMM8B, SLC25A5, EMC3, PSMA6, ALG9, TMEM132B,
WEE1, LOC81691, VTI1A, IGSF1, FNTB, ATP5MG, HBBP1, TMEM138, RPS13, CCNG1, ALDH6A1, PKIA, FAM174A, KIF20A, PSMF1, ARL4A, DLD, GMPS, MRPL42, MTCH2, CIMIP4, FBXO8, HCN3, SLC38A9, WNT7A,
FECH, ESD, RPL27, MRPS33, C8orf33, N4BP2, MSH5, GIN1, GSKIP, TOX4, ATAD3A, TEK, NMT2, PDK3, RPL13AP17, MACO1, RPAP3, RBSN, GTPBP8, ALDH3B1, ARK2C, SEC11A, LYAR, GLTP, BOP1,
MTX1, ARPC3, ELOVL6, NMRAL1, TTF2, WAC, RNLS, TRIAP1, ERCC1, RPLP0, SNX17, INTS8, CHURC1, ADAMTS3, HIGD1A, WRAP73, STAMBP, DUSP15, MUTYH, GFPT1, TMEM50B, COX7B, UBL7, SSBP1, AVPR1B

Decreased expression (300):
NEDD1, PTPMT1, LCOR, TCF19, IRF3, ASB15, CELF2, BIN3, PJA1, FBXL12, MNAT1, ATP6V1G1, MCCC1, TMEM9B, DTX3L, LRRC49, PRRX2, SKIC8, LOC100507642, HCFC2, OPTN, ALDH1A2, TOPORS, EDC3, FKBP1A,
FTSJ3, SNAP23, PIGCP1, BRIX1, LRRC8D, GPR161, TMEM170A, GTPBP1, DMTF1, EML2, FAM234A, AP2M1, CLTB, PRICKLE1, CORO7, PUM1, GTF2H5, TNFRSF13B, CNIH4, HLA-DRB1, MIR4500HG, AGRN, LOC339352, CEP78, PDF,
CSF2RA, EIF4E2, PFKM, MYL6, RBM18, RPAP2, ZFAND6, LAMP2, GNE, SLC61A1, CD2AP, SHMT2, UBE2B, LINC00674, CFL1, DYNC2I2, TTC14, LIMK2, GTF2H4, HLA-DRB5, CIMAP2, CHCHD7, MAVS, HEMK2, GTF2E2,
TMEM203, HNRNPA2B1, ZDHHC6, CHIC1, OGT, MIRLET7D, TRUB1, MTHFS, MYO1G, ATP6V1C1, APBA2, NTHL1, ATRIP, KLHDC3, ITK, CEMP1, PLEKHF1, ARF3, NAA35, ZNF653, TAS2R9, ZDHHC17, FXYD7, MEA1, ZNF343,
LRRC73, RBM28, ATXN2, DES, ADARB1, DTNBP1, TMEM41A, FUS, MUS81, TAF5LP1, SEC24B-AS1, ARR3, FEN1, CENPM, IL2, MRPL55, IL15RA, ZNF44, HYPK, RAD51D, CXXC5, COX5B, GPKOW, ZBTB10, MCM5,
CTDSP2, MAZ, C4orf46, GTF2B, BRWD1, LSM14A, PLAAT4, COG3, AIMP1, HECTD4, INTS5, ADAT3, SWI5, ZNF268, PRKCE, TOP3B, ZMAT4, VPS41, ZC3H7A, IFNAR1, SRSF10, TRIM3, VMA12, RRAGA, CCNDBP1,
TBC1D21, RBBP4, MOB1A, SIVA1, UBE2L3, NCAPG2, ARMCX3, CPT2, TACC1, ERI1, BBS12, NKX6-3, PIP4K2A, POLR2D, FBXW10B, IL23A, BCL7B, RDM1, ARGLU1, BHLHE41, RBM7, FAM227B, MAML1, ATP6V1E1, ERBIN,
TRDV3, DSN1, LOC153682, POLG, HNRNPR, CDC7, ZC3H11A, TMEM126B, TINF2, WTAP, CAPS, HAGHL, ANO6, COMMD4, LAMC3, TUBB4B, MAGEB2, TPST2, ZNF846, CAPN1, NR4A3, PAOX, TMEM79, PTTG1IP, RABL6,
SRP54, HAUS7, PSRC1, EME1, CAB39, GALK2, REG4, TRAF6, HCCS, STX2, PCGF6, DBI, GTF2E1, MRPL58, SMU1, BTN1A1, IL2RB, ZNF791, UBE2A, DAO, ELF5, HTRA2, ANKRD54, TTLL2, RAMP1,
COPS5, RAC2, CCDC187, ERVFRD-1, ZNF561, TBX2, ZNF227, TPD52, WAS, H3C4, CAMKMT, MYOZ3, MYH1, ALG13, ARFGAP2, CASP8AP2, CBX6, STXBP2, MRPS28, WDR1, ECM1, OR1I1, ZNF286A, PENK, LSS,
AHSA1, INMT, ATP11B, GLG1, USP1, GSTCD, ANP32A, MPRIP, DLX1, SHMT1, BAG5, CASP5, SCN3A, MRPL16, CSTL1, NCBP2, SUMO3, LRRCC1, LAMC1, CALM1, RMST, APEX2, DRG1, KIF13A, E2F3,
PPP2R2A, RSKR, CHST11, PFKFB1, DYNC1LI1, WDR33, ZNF844, TMEM44, BOD1L1, MED31, HSPA12B, DENND1C, TOMM40L, PARP2, ZNF280A, HEXIM2, NDUFA9, FKBPL, DNAJC25-GNG10, LINC02210, QNG1, TTC5, SLC8A1, AP1G1, STIMATE
